Organism: Homo sapiens
Source: Harmonizome dataset GeneRIF Biological Term Annotations
Set type: biological term
Association: gene-biological term associations from literature-supported statements describing functions of genes
Measurement: association by literature curation

Genes (9):
ENO1, KBTBD3, KEAP1, KLHDC1, KLHDC8B, KLHL12, NFE2L2, PGAM5, PTMA

Set: kelch
